# HUH6

Organism: Homo sapiens
Source: Harmonizome dataset CCLE Cell Line Gene Expression Profiles
Set type: cell line
Association: gene-cell line associations by differential expression of gene across cell lines
Measurement: gene expression by microarray

A immortal human liver-derived cell line cell that has the characteristics: Hepatoblastoma. Said albumin and alpha-fetoprotein producing. (Cell Line Ontology, CLO_0050851)

High expression (449):
COL2A1, MYL3, PLP1, NAALAD2, FOXH1, SLC10A1, SLC19A3, APOA4, PRTG, LOC100506358, CST4, TMEM52B, ISM1, CPN2, LIN28A, MRS2, CST1, PIK3C2A, REDIC1, ADAMTS18, AMT, COL21A1, CTRC, SPATA7, MAP4K4,
APLF, TULP2, CA4, SHH, GIP, CST2, CLDN19, SPMIP5, TRIM50, RBP2, NMRK2, EDA, SLC39A5, GCM1, RGN, IKZF4, ADD3, RHBG, MRPS18C, AMHR2, PET117, TMEM135, RAD54B, SP5, GPR83,
SLC39A2, PLA2G1B, SLC51B, IGDCC3, APOA5, ZFY-AS1, SMTNL2, AMN, SLC2A3, C1orf174, STX3, RPL27A, GPC3, SPRING1, LOC100132735, SUOX, NENF, ABRAXAS1, XKRX, LAMA1, FBXO31, HORMAD2, APOC3, IHH, LCN15,
SERPINA4, APOA1, SERPINA10, SLC5A9, CNTN4, ALG1, MSX2, C1orf105, PRAP1, C12orf56, WFIKKN1, LINC00540, PALS2, ZNF765, ZNF468, RS1, SP8, RBP5, SULT2A1, BHMT, ITLN1, FZD4, NAT8B, NLRP2, VENTX,
MGME1, ZNF331, AGL, ALPI, PLA2G12B, DNMT3L, WNT5B, C4BPA, SLC2A8, CLCN5, TRPM7, CNBD2, PGC, LINC01549, KCNK10, SLC22A7, NID1, FMO1, SNX5, TAC3, SUGT1P1, DUSP9, ARSL, GGH, PKP2,
FAM151A, TNMD, PABIR3, KAT14, TTR, ISM2, GLYCTK, SLC7A7, MT1G, GASK1B, TSPAN18, DEPDC1B, FGF23, TMEM37, DIO1, GPC5, DMRT1, F2, BMP8A, GHRLOS, APOB, FYB2, CST5, IGSF1, NLRP7,
APOA2, CHST13, ZNF385C, SERPINA7, ORM2, MYL7, PROC, SERPINA5, MAP3K21, NTF3, KCNJ8, LRRC47, HPR, SLC25A3, PEG3, NOX5, ASGR2, HAMP, AHSG, HPD, FOXA2, CHST9, MYH7B, DDX4, UNC119B,
SLC26A9, MBNL3, ZNF600, SERPINC1, PNPLA1, HJV, SEMA3G, PRSS35, SERPINF2, LRP2, C20orf204, ZNF816, APOM, RTL9, EHHADH, MYL11, ADAMTS19, SLC6A4, ASGR1, PGAM2, PEG3-AS1, ZNF665, SALL4, BRPF3, FTCD,
CKB, SOAT2, SEMA4G, WASF3, TPRG1L, CAPN14, ITGA9, CKMT2, ANKRD46, PAGE4, SRARP, AKR1D1, ABCG2, LGALS2, FRAT2, TBX3, FGG, MOGAT1, TEAD4, KNG1, DNMT3B, GXYLT1, PAH, APOC1P1, RAB11FIP4,
PANK1, CCL25, AGT, CYP19A1, ORM1, PPEF1, FABP3, COL26A1, CRIP3, SPSB4, B4GALT4, FXYD4, LCE2B, TEKT2, NEU4, DCPH1, PABPC3, TESK2, MST1, MSMO1, DHCR24, RASL11B, CGN, VSIG4, IL17RB,
GPAM, IDH1, FBLN2, ALLC, ALDH6A1, ALPL, ZFY, KLB, GSTA1, LOC100506368, HNF1A, STK35, HNF4A, CD163, MORF4L2, AGXT, ACSS3, TF, ING5, CNTNAP2, ZSCAN10, MTTP, LRIF1, RANBP10, HSD3B1,
NUDT4, CHI3L1, TRIM28, LOC100506319, HPN, CEP104, NAT8, SLC44A3, ODAM, ITIH2, RPP14, SMIM10, HFM1, NKD1, ACOX2, CPB2, GLDC, LINC01555, SLC13A4, RAF1, TMEM31, VWA8, ZNF611, CTSV, LOC100506405,
AMOT, EIF1B, SCML1, NEU1, EDARADD, MST1L, LOC148709, SCML2, SLC38A3, HYAL1, C4BPB, KRT38, PTPRD, CDIP1, C16orf89, GINS1, ARID3A, LIN28B, RPN2, SEMA6A, SLCO2B1, ABHD12, A1CF, HIC2, PHYHD1,
SERPINA1, ARMC2, ZNF620, ESPN, LTF, PEX10, RTKN2, SLC2A2, SULT1A2, TCEA3, TUBBP5, RBPMS2, PIAS1, FGA, IL17RD, GABARAPL1, LY6G6D, CHIA, HMGCR, AGMAT, SERPINI1, L1TD1, TNNC1, PRKAA2, FOXO4,
ACAA1, CAPN9, SKI, CHST3, MRPS26, NSMCE4A, PKLR, ZNF334, HOXB6, ATPAF1, CA5A, AFP, SLCO2A1, STIL, CD8A, C1orf115, HGD, SAG, ESF1, GATA6, SMPX, APOC1, LINC00261, SUSD4, CACHD1,
THPO, REEP6, SESN1, FGF13, FILIP1L, HOXD3, EFNA4, GZMK, DCP1A, CDX2, PUSL1, PIPOX, CHDH, PDHB, EEA1, PCYT1B, NEK3, KIZ, MAGEB1, AQP7, TTI1, CLDN6, TPCN1, DGAT1, LINC00479,
NUP37, PPFIBP2, ZNF124, MERTK, SLC30A2, BEX5, FOLR1, TMEM144, FAM222A, VTN, DAB1, SLC7A9, CATSPERG, TTC29, CST3, PPT2, F7, PROK1, ZNF44, FREM2, IL17B, GXYLT2, UGT2B4, CDH9, KIF21A,
SLC1A7, IGFL2, COQ5, SSB, NME6, RCN2, ADGRD1, HPX, DRAXIN, CPVL, SOX17, GUCA2A, NPC1L1, TTPA, TEX11, FAM20A, HSD17B4, CGNL1, PNPT1, CYB5A, MRPS15, HLF, ZBTB10, GABRA4

Low expression (255):
MBD1, USP27X, ERMARD, LUZP2, PLEKHG7, PEX11B, UBXN6, RELA, ATP11B, DKK2, DAZAP2, C8orf58, STX10, TRIM13, KLHL26, GPR180, PIGS, POLR3GL, FAM228A, TMEM184C, LGALS13, RETREG2, ZFP91, LOC643733, TIFA,
NSD1, POLE4, SLC25A12, FRYL, TP53BP1, IGLL1, ERCC1, TLE5, PDE6D, RIPPLY3, UBE2C, PLP2, GPR61, EMC4, LPCAT4, EMC10, STUB1, RFXANK, BRWD1-AS1, ADGRL4, NSD3, ARL6IP5, CD99L2, LOC284080, POU3F3,
SGCG, CRYAA, IFNA1, CFAP36, LOC100507006, JMJD8, CIAO3, MEGF9, WDR7, IL36R, SEMA4F, LOC100506286, RHBDD1, MICOS13, COL23A1, GNE, SOX11, DNAH11, CALHM1, MRPL28, ST6GAL2, TAP1, KCNJ2-AS1, GRIN3A, NTM,
APPBP2, FAM120B, NDUFA13, DCTN6, HK1, LOC90784, PARP6, BTBD6, MARCHF5, IAH1, LYSMD2, DDX41, MARF1, RABGAP1L, MCUB, AQP5, KATNAL1, MAB21L2, IL17F, GALK2, HTR6, IRX4, IFNAR1, ZFYVE19, SLC35E1,
TLR5, RBFOX3, RTL6, TRAF7, LIN37, HIVEP3, CILP2, GNPTG, NME3, TUBGCP4, FXYD1, SPOCK3, B2M, WDR54, GLRA2, FIBP, RGS11, EID1, SLC25A14, SP7, FER1L6-AS1, BTN3A1, SLC25A48, TRIM25, ZIC4,
TRIM21, TAP2, PRR14, DHX58, RAB11B, TEKT3, WDR24, ZBTB7A, UQCC4, BTN3A2, POFUT4, NHERF2, FRMPD3, MBOAT2, HCFC1R1, CASP12, HLA-B, AHI1, MADD, KRTAP4-7, MFSD12, FUT8, ST6GALNAC4, PVT1, STRADA,
CRYL1, GUCA1C, DDB2, GOLGA7, MYO15B, JUNB, GJD4, F8, TTBK2, BAALC, PROX1-AS1, CARD19, CHTOP, CXorf58, SPACA3, PRKAA1, KCNJ5-AS1, HECA, CD83, ANKRD13B, INS, PLEKHM1, GDPD1, JAK2, ELOB,
PLEKHA2, LAMA4, EMC7, SHFL, CPT1A, SPOP, PCDHB9, ZNF414, FLJ23867, TSLIG3C, WASHC3, IKBKB, QSOX1, GYS2, VAMP4, PTGDS, SERPINB13, MPC1, ARHGDIA, TMSB4Y, U2AF1L4, EBP, COQ9, LOC100130815, SLC17A6,
HDAC5, ANGPTL6, RABGAP1, SKA2, ZZEF1, FAM3A, KCNG3, DYRK3, TSC2, CAMTA2, FSTL4, NUBP2, EML3, CCDC32, LOC100506172, RNF135, MAP3K5, SNX11, RFX5, ZNF614, PDK2, BLOC1S6, STRN, DPP7, RBM43,
CYP2R1, FLYWCH1, COG7, POM121L9P, UTS2R, DCTN3, KATNBL1, ZXDA, MIEN1, STK39, LSM1, CRB1, TMUB2, SAP30BP, TRAPPC5, PGBD4, KBTBD12, STAG1, LOC100505478, TERF2IP, PURB, TM7SF3, C7orf33, SEPTIN6, SAMTOR,
C11orf68, EPYC, BTN3A3, SRP14, SCAF1
